normal RNA processing
Schizosaccharomyces pombe, PomBase single-locus phenotype annotations

A cellular process phenotype observed in the vegetative growth phase of the life cycle in which RNA processing is normal (i.e. indistinguishable from wild type). RNA processing is the conversion of one or more primary RNA transcripts into one or more mature RNA molecules.

Identifier: FYPO:0001980
Synonyms: normal RNA processing during vegetative growth
Parent terms: is a gene expression phenotype; is a normal metabolic process during vegetative growth
Child terms with annotated genes: normal snRNA splicing (1)

Genes whose perturbation gives this phenotype (2):
- dbr1 (RNA lariat debranching enzyme Dbr1): dbr1delta (deletion, transcript expression level) PMID:9001235
- rae1 (nucleoporin Rae1): rae1-1 (amino_acid_mutation, Not assayed or wild type, gel electrophoresis) PMID:7706287

Further genes annotated to more specific terms (1):
snu1
